# late endosome to Golgi transport

Organism: Xenopus tropicalis
Source: Gene Ontology annotations
Aspect: biological process
Evidence codes: IBA biological aspect of ancestor

The directed movement of substances from late endosomes to the Golgi.

Genes annotated directly (3):
- gcc2 (GRIP and coiled-coil domain containing 2): involved in, IBA
- snx12 (sorting nexin 12): involved in, IBA
- snx3 (sorting nexin 3): involved in, IBA

Identifier: GO:0034499
Synonyms: prevacuolar endosome to Golgi transport; PVE to Golgi transport
Parent terms: is a retrograde transport, endosome to Golgi; is a Golgi vesicle transport
